Organism: Gallus gallus
Source: Gene Ontology annotations
Aspect: biological process
Evidence codes: IBA biological aspect of ancestor; IEA electronic annotation; ISS sequence or structural similarity; TAS traceable author statement

Genes annotated directly (6):
- CASP7 (caspase 7): acts upstream of, ISS
- GNLY (granulysin): involved in, IEA; IBA
- LYZ (lysozyme): involved in, TAS PMID:16721662; IEA
- MPEG1 (macrophage expressed 1): involved in, IBA; IEA
- NOS2 (nitric oxide synthase 2): involved in, IBA; IEA
- SYK (spleen associated tyrosine kinase): involved in, ISS

Genes annotated directly: involved in, IEA (21):
- DHX15 (DEAH-box helicase 15)
- BIRC8 (baculoviral IAP repeat containing 8)
- SLC30A1 (solute carrier family 30 member 1)
- RAB14 (RAB14, member RAS oncogene family)
- AKIRIN2 (akirin 2)
- ANKRD17 (ankyrin repeat domain 17)
- TAB2 (TGF-beta activated kinase 1/MAP3K7 binding protein 2)
- NOD1 (nucleotide binding oligomerization domain containing 1)
- SHC1 (SHC adaptor protein 1)
- SHARPIN (SHANK associated RH domain interactor)
- CATHB1 (cathelicidin B1)
- STAB2 (stabilin 2)
- ZNFX1 (zinc finger NFX1-type containing 1)
- LEAP2 (liver enriched antimicrobial peptide 2)
- MYD88 (MYD88 innate immune signal transduction adaptor)
- RIPK2 (receptor interacting serine/threonine kinase 2)
- CEBPB (CCAAT/enhancer binding protein beta)
- SLC9A9 (solute carrier family 9 member A9)
- STAB1 (stabilin 1)
- TLR4 (toll like receptor 4)
- TAB3 (TGF-beta activated kinase 1/MAP3K7 binding protein 3)

Genes annotated directly: involved in, IBA (14):
AvBD7 DEFB4A AvBD9 AvBD1 P46157 AvBD5 AvBD3 CHGA LPO AvBD4 EPX AvBD8 GSDMA AvBD6

Further genes annotated to more specific terms (56):
- A0A8V0X6Y3
- A0A8V0XEJ0
- A0A8V0XEJ5
- A0A8V0XYT9
- A0A8V1A6N8
- ADAM17 (ADAM metallopeptidase domain 17)
- AQP1 (aquaporin 1)
- AvBD10 (avian beta-defensin 10)
- AvBD11 (avian beta-defensin 11)
- AvBD13 (avian beta-defensin 13)
- AvBD14 (avian beta-defensin 14)
- AVD (avidin)
- BPIFCB (BPI fold containing family C, member B)
- CATH1 (cathelicidin 1)
- CATH2 (cathelicidin 2)
- CATH3 (cathelicidin 3)
- DROSHA (drosha ribonuclease III)
- FGB (fibrinogen beta chain)
- FGR (FGR proto-oncogene, Src family tyrosine kinase)
- H2B-I
- H2B-VII
- H2BC35 (H2B clustered histone 35)
- H2BC38 (H2B clustered histone 38)
- HIST1H2B5L (histone cluster 1, H2B-V-like (similar to human histone cluster 1, class H2B genes))
- HMGB2 (high mobility group box 2)
- IL12A (interleukin 12A)
- IL12B (interleukin 12B)
- IL18 (interleukin 18)
- JCHAIN (joining chain of multimeric IgA and IgM)
- LOC100859272 (WAP four-disulfide core domain protein 2-like)
- LOC112532681 (BPI fold-containing family C protein-like)
- LOC418701
- LOC419276 (bactericidal permeability-increasing protein-like)
- LYG3 (lysozyme g3)
- LYG4 (lysozyme g4)
- MELTF (melanotransferrin)
- NFKB1 (nuclear factor kappa B subunit 1)
- NFKBIZ (NFKB inhibitor zeta)
- OPTN (optineurin)
- OVALX (ovalbumin-related protein X (SERPINB14C))
- P01875
- P81476
- PCYOX1L (prenylcysteine oxidase 1 like)
- PGLYRP2 (peptidoglycan recognition protein 2)
- PLA2G5 (phospholipase A2 group V)
- PRKD1 (protein kinase D1)
- Q9PRS8
- RNASE6 (ribonuclease A family member k6)
- RSFR (leukocyte ribonuclease A-2)
- SLC15A2 (solute carrier family 15 member 2)
- SXPH (saxiphilin)
- TBK1 (TANK binding kinase 1)
- TF (transferrin (ovotransferrin))
- TFEB (transcription factor EB)
- TMEM173 (transmembrane protein 173)
- WFDC2 (WAP four-disulfide core domain 2)

GO term: defense response to bacterium
Reactions triggered in response to the presence of a bacterium that act to protect the cell or organism.
Identifier: GO:0042742
Synonyms: defence response to bacteria; defence response to bacterium; defense response to bacteria
Parent terms: is a defense response; is a response to bacterium
Child terms with annotated genes: antibacterial humoral response (18); defense response to Gram-negative bacterium (31); defense response to Gram-positive bacterium (32); neutrophil-mediated killing of bacterium (1); antibacterial innate immune response (7)
